Organism: Caenorhabditis elegans
Source: WormCat

Genes (17):
- cra-1 (N-terminal acetyltransferase B complex subunit NAA25 homolog)
- C34B7.1 (UPAR/Ly6 domain-containing protein)
- C56G2.15 (N-acetyltransferase domain-containing protein)
- F40F4.7 (N-terminal methionine N(alpha)-acetyltransferase NatE)
- natb-1 (N-alpha-acetyltransferase 20)
- natc-2 (N-terminal methionine N(alpha)-acetyltransferase NatC)
- natc-3 (Sm domain-containing protein)
- R13D11.4 (N-acetyltransferase domain-containing protein;aralkylamine N-acetyltransferase)
- F30F8.10 (N-alpha-acetyltransferase 60;histone acetyltransferase)
- F54E7.9 (N-terminal methionine N(alpha)-acetyltransferase NatE)
- hpo-29 (N-alpha-acetyltransferase 16, NatA auxiliary subunit)
- Y67D2.5 (N-acetyltransferase 9-like protein)
- natc-1 (Protein MAK10 homolog)
- nath-10 (RNA cytidine acetyltransferase)
- ZK1098.11 (Protein NATD1)
- F27C8.2 (N-acetyltransferase domain-containing protein)
- Y38A10A.7 (N-alpha-acetyltransferase 40)

Category: Protein modification: acetyltransferase
